# tfam

Organism: Homo sapiens
Source: Harmonizome dataset GeneRIF Biological Term Annotations
Set type: biological term
Association: gene-biological term associations from literature-supported statements describing functions of genes
Measurement: association by literature curation

transcription factor A, mitochondrial. This gene encodes a key mitochondrial transcription factor containing two high mobility group motifs. The encoded protein also functions in mitochondrial DNA replication and repair. Sequence polymorphisms in this gene are associated with Alzheimer's and Parkinson's diseases. There are pseudogenes for this gene on chromosomes 6, 7, and 11. Alternative splicing results in multiple transcript variants. [provided by RefSeq, Aug 2012] (NCBI Entrez Gene Database, 7019)

Genes (22):
- ZNF143 (zinc finger protein 143)
- MAPK1 (mitogen-activated protein kinase 1)
- MIR200A (microRNA 200a)
- APOE (apolipoprotein E)
- TFB2M (transcription factor B2, mitochondrial)
- LONP1 (lon peptidase 1, mitochondrial)
- MAPK3 (mitogen-activated protein kinase 3)
- NRF1 (nuclear respiratory factor 1)
- PPARGC1A (PPARG coactivator 1 alpha)
- SSBP1 (single stranded DNA binding protein 1)
- NFATC1 (nuclear factor of activated T cells 1)
- APP (amyloid beta precursor protein)
- TFB1M (transcription factor B1, mitochondrial)
- TWNK (twinkle mtDNA helicase)
- POLDIP2 (DNA polymerase delta interacting protein 2)
- MIR23B (microRNA 23b)
- TFAM (transcription factor A, mitochondrial)
- TP53 (tumor protein p53)
- CLPX (caseinolytic mitochondrial matrix peptidase chaperone subunit X)
- POLG (DNA polymerase gamma, catalytic subunit)
- POLRMT (RNA polymerase mitochondrial)
- PID1 (phosphotyrosine interaction domain containing 1)
